UTP15 (Saccharomyces cerevisiae): relations recorded in curated interaction databases

UTP15 interacts with BMS1 (IntAct) [PMID 16429126]; DSN1 (BioGRID) [PMID 21107429]; EMG1 (IntAct) [PMID 16429126]; ESF1 (IntAct) [PMID 16429126]; FAF1 (IntAct/BioGRID) [PMID 16762320]; GBP2 (IntAct) [PMID 16429126]; GCN1 (IntAct) [PMID 16429126]; IMD2 (IntAct) [PMID 16429126]; IMP3 (IntAct) [PMID 16429126]; IMP4 (IntAct) [PMID 16429126]; KRI1 (IntAct) [PMID 16429126]; KRR1 (IntAct/BioGRID) [PMID 11805826, 12150911, 16429126]; LSM12 (IntAct/BioGRID) [PMID 16554755]; LTV1 (IntAct) [PMID 16429126]; NOB1 (IntAct) [PMID 16429126]; NOC4 (IntAct/BioGRID) [PMID 12150911, 16429126, 22431976, 28244370, 29361028]; NOP14 (IntAct) [PMID 16429126]; NOP56 (IntAct) [PMID 16429126]; NOP58 (IntAct/BioGRID) [PMID 12068309, 12150911, 16429126, 21558325]; NOP9 (BioGRID) [PMID 17956976]; ORC1 (BioGRID) [PMID 20595233]; PAB1 (IntAct) [PMID 11805837]; PEX5 (BioGRID) [PMID 24823796]; PNO1 (IntAct) [PMID 16429126]; PWP2 (IntAct/BioGRID) [PMID 11805826, 12150911, 16429126, 21724601].
UTP15 interacts with RCL1 (IntAct) [PMID 16429126]; RPL27A (IntAct) [PMID 16429126]; RPL30 (IntAct) [PMID 16429126]; RPL36A (IntAct) [PMID 16429126]; RPL5 (IntAct) [PMID 16429126]; RPS13 (IntAct) [PMID 16429126]; RPS17A (IntAct) [PMID 16429126]; RPS17B (IntAct) [PMID 16429126]; RPS3 (IntAct) [PMID 16429126]; RPS5 (IntAct/BioGRID) [PMID 16429126]; RRP12 (IntAct/BioGRID) [PMID 12150911, 16429126]; RRP36 (IntAct) [PMID 20038530]; RRP9 (IntAct/BioGRID) [PMID 12150911, 16429126]; SSA1 (IntAct) [PMID 19536198]; SSA2 (IntAct) [PMID 19536198]; TIF1 (IntAct) [PMID 16429126]; TSR1 (IntAct/BioGRID) [PMID 16429126, 16554755]; UTP18 (IntAct/BioGRID) [PMID 11805826, 12150911, 16429126]; UTP20 (IntAct) [PMID 16429126]; UTP4 (IntAct/BioGRID) [PMID 12150911, 14759368, 16429126, 16554755, 22431976, 25501974]; UTP6 (IntAct/BioGRID) [PMID 12150911, 16429126]; XRN1 (IntAct) [PMID 11805837].
UTP15 is in a complex with UTP4 (IntAct) [PMID 14681455, 27354316, 27980088].